GOMF_LIPID_EXCHANGE_ACTIVITY
Mus musculus, MSigDB 2026.2.Mm, GO molecular function

lipid exchange activity

Exact source: GO:7770011

Members (8):
- Osbp (oxysterol binding protein)
- Osbpl10 (oxysterol binding protein-like 10)
- Osbpl11 (oxysterol binding protein-like 11)
- Osbpl3 (oxysterol binding protein-like 3)
- Osbpl5 (oxysterol binding protein-like 5)
- Osbpl6 (oxysterol binding protein-like 6)
- Osbpl8 (oxysterol binding protein-like 8)
- Osbpl9 (oxysterol binding protein-like 9)
